NMDA selective glutamate receptor complex
Sus scrofa, Gene Ontology annotations

An assembly of four or five subunits which form a structure with an extracellular N-terminus and a large loop that together form the ligand binding domain. The C-terminus is intracellular. The ionotropic glutamate receptor complex itself acts as a ligand gated ion channel; on binding glutamate, charged ions pass through a channel in the center of the receptor complex. NMDA receptors are composed of assemblies of NR1 subunits (Figure 3) and NR2 subunits, which can be one of four separate gene products (NR2A-D). Expression of both subunits are required to form functional channels. The glutamate binding domain is formed at the junction of NR1 and NR2 subunits. NMDA receptors are permeable to calcium ions as well as being permeable to other ions. Thus NMDA receptor activation leads to a calcium influx into the post-synaptic cells, a signal thought to be crucial for the induction of NMDA-receptor dependent LTP and LTD.

Identifier: GO:0017146
Synonyms: N-methyl-D-aspartate selective glutamate receptor complex; NMDA-selective glutamate receptor
Parent terms: is a ionotropic glutamate receptor complex
Aspect: cellular component
Evidence codes: IBA biological aspect of ancestor; IEA electronic annotation

Genes annotated directly: part of, IEA (4):
- EPS8 (EGFR pathway substrate 8, signaling adaptor)
- GRIN1 (glutamate ionotropic receptor NMDA type subunit 1)
- GRIN3A (glutamate ionotropic receptor NMDA type subunit 3A)
- GRIN3B (glutamate ionotropic receptor NMDA type subunit 3B)

Genes annotated directly: part of, IBA; IEA (4):
GRIN2A GRIN2B GRIN2C GRIN2D
